Organism: Homo sapiens
Source: ChEA3 tissue library, endocrine glands
Content: genes co-expressed with the factor in samples of this tissue

Co-expressed genes (300):
AC005281.1, RP11-229P13.2, FSD1, CCDC28A-AS1, APOBEC3A, ANXA13, NCR1, MYADML, SPEF2, FAM227A, C2CD2L, RPL12P4, CDC20B, FAM74A4, FBXO48, SH2D6, CNOT9, RP11-339B9.1, TLR10, KCNK10, GP2, MSH5, TFAP4, EYA1, SUN3,
SCGB2A2, EIF5B, RBM22P2, BSND, AC073055.2, FAM124A, CATSPER2, ZNF490, SEPTIN12, ZNF681, RP11-307A17.2, XKR4, XKR5, CEACAM19, RP11-38O23.4, AC136289.1, CCDC24, RNASEH2B, CCNB1IP1, MIXL1, RASGEF1B, SLC2A4, TPH1, ARHGAP42P5, NCALD,
PIF1, BUB3P1, SLC52A1, PPP5D1P, CIROZ, USP9YP3, BRCA1, PINLYP, ZNF599, TEX11, ZNF26, RP11-846F4.6, RPL12P13, CATSPER2P1, ANKS1B, NSRP1, USH1C, AC000367.1, PRRG3, DNAI1, ASZ1, SLC29A4, MTA3, TNFRSF13C, RPL23AP15,
NEIL2, CTC-479C5.12, AC005086.2, NUGGC, DNAH3, STX1B, KLRK1, LOC102724594, NEUROD2, SLC25A48, ZNF576, ZNF570, RP11-694O4.1, RP11-312J18.5, VRK3, FGF23, RP11-1016B18.1, PDGFA, TCF23, CFAP92, THOC5, TMEM145, DIS3L, BNIP3P28, AC008686.1,
SCYL3, ZNF583, BTN3A2, RHOXF2, ZYG11A, ARMC9, GMFB, ZNF713, LEP, CTD-2369P2.10, RAD51C, FAM221A, NUP88, ZNF662, RP11-680E19.1, PDCD4, LIPH, APOOL, FRG2C, LIN28A, CTD-2651B20.5, GPR85, UBTFL11, MOGAT3, LRRC34,
DDX43, ALDH16A1, TMEM130, HEPACAM, BTBD7P1, LPAR4, NSMCE1, SCN11A, HIF3A, PNPLA3, ABCB9, FAM131A, GPM6A, DYDC1, AC006509.7, ZNF302, HS3ST1, DNAJB5P1, TDRD1, NAE1, SEC14L4, KNL1, PABIR3, CREG2, MYL10,
KHDC3L, RP11-473P24.2, AKAP5, SNX31, LLNLF-187D8.1, MARCKSL1P2, PPM1K, GJD2, RNF168, IL10, MTND4P6, GRM3, LRRC28, MTMR14, CLDN11, LYPD4, TNNT2, GRIN3B, ATAD3C, RP11-153I24.5, TUBB8, CTC-281F24.3, SGSM1, DPP6, SHOX,
ZBTB8A, MTHFD2P1, LAMB4, RHEBL1, ADGRD2, KCNJ15, MRO, RP11-113I24.1, EFCAB5, IGHVII-30-43, CARMIL1, KMT5C, BUB1, RP11-43P5.1, UBE2N, PLD5, FCRL2, FBXO47, ITGB3BP, NPFFR1, CACNA1A, ST8SIA1, FADS6, DNMT3A, CACNA1D,
FAM180B, RBFOX3, FAM9B, METTL2A, PRR16, ZNF527, STK31, MORN3, GFOD1, MOCS3, RP11-617J18.1, HVCN1, LCMT2, CRIPTO3, RAB3A, HNF4A, RP11-449H3.3, KRABD1, BUB1B, UQCC3, SLC35E3, FAAP24, RPS24P13, ZNG1E, UPB1,
AC156455.2, BRIP1, AC013474.4, LRRC69, MARCHF6, SV2C, RP5-890O15.3, CMC2, DPPA3, RNF157, RPH3A, CEP126, KCNMB1, SLC12A3, TP63, RADIL, ITIH1, AC010468.1, TMEM169, RAB42, MYO3B, ILKAP, CYLC2, AUNIP, PDZD7,
RP1-34L19.1, TCL1B, RNF122, TBX6, ZFP91-CNTF, GDPGP1, ARHGEF26, ZNF383, DNAH12, RPS4XP9, KAT7, SPATA22, VSX2, GABPB2, CHST5, MTND1P9, RAD52, SALL4, GALNT4, RP11-286N22.8, PPIAP11, DCX, ATP6V0A2, EEF1A1P31, HMGN1P14,
LANCL3, RPL6P25, AC115617.2, SLC8A3, CD33, SCLY, TMBIM4, KIF6, B3GAT2, TNFSF13B, CHMP4B, DDX4, GEMIN2, C10orf67, RP11-266L9.1, CFAP251, TUBGCP4, KCTD19, RPGRIP1, CDH18, DNAH9, DEPDC4, KCNH6, RP11-324H7.1, BUB3

Transcription factor: TERF2 (telomeric repeat binding factor 2)
